Transcription factor: ZNF267 (zinc finger protein 267)
Species: Homo sapiens
Database: ChEA3, ARCHS4 co-expression library
Content: the 300 genes whose expression follows the factor's most closely across public RNA-seq samples

Co-expressed genes (300):
BCL2A1, TRAF1, TNFAIP8, PLEK, CD48, SAMSN1, CYTIP, CXCL8, CCRL2, AQP9, CCR5, TNF, LCP2, PLAUR, CD83, CD53, SLAMF7, IRAK2, BACH1, SOD2, ADORA2A, IL1B, KMO, SRGN, SERPINB2,
NAMPT, CD274, CLEC4E, LCP1, STX11, TFEC, RNF19B, TLR2, GBP2, NINJ1, NFKB2, IL1RN, LYN, LIPN, AMPD3, TLR4, ISG20, REL, NR3C1, DOCK2, MSC, CXCL3, GPR84, CCL3L3, MCOLN2,
TNIP3, TNFAIP6, CTSS, PELI1, STAT1, CMTM6, CCR1, LAPTM5, SNX10, IGSF6, PILRA, GPR132, CFLAR, EPSTI1, USP12, ZNFX1, SLC2A6, CD80, ACOD1, TAP1, HCLS1, NSMAF, SQOR, SLAMF1, DDX60L,
ZC3H12A, TNFRSF1B, PTGS2, SERPINB8, CCL3, IL10RA, NCF2, CLEC7A, EVI2A, CYBB, NFKBIE, DRAM1, CYLD, BIRC3, SIGLEC9, EMILIN2, ELF1, TNFSF14, PMAIP1, NAMPTP1, RELB, PLEKHO2, IL36G, CLEC12A, MAP3K8,
CCL3L1, NFKBIA, GK, FCAR, DOCK8, PIM3, STK4, PTPRC, CYTH1, PIK3R5, MX2, RASSF5, CD68, KYNU, DOCK10, LY75, WIPF1, FNBP1, HCK, ACTR3, RP2, GBP1, RAB8B, TLR8, PIK3AP1,
OSM, PSTPIP2, ICAM1, B2M, P2RX4, MYO1G, IFI30, LPXN, CSRNP1, GLIPR1, PLEKHF2, CLEC2B, EHD1, PPP1R15B, N4BP1, STAT5A, IRF4, NBN, NRIP3, TLR1, SP140, RNF144B, OAS2, ADGRE2, IL6,
IFIH1, PARP14, TNIP1, ADA, SOCS3, RSAD2, IL15RA, MS4A7, LILRB1, LHFPL2, FAM107B, CD40, TREM1, LACTB, IL1A, IL6R, CD300E, TNFAIP3, HBP1, SLC15A3, DUSP5, CDC42SE2, CD86, HCAR3, C5AR1,
IRAK3, BATF, TRIM22, ZNRF2, UPP1, CLEC4D, BID, GNA13, CD58, KDM6B, YTHDF3, CASP1, ATP6V1B2, P2RY10, SLC43A3, ACSL1, APOL6, PRELID2P1, PNRC1, HLA-DRB1, MBNL1, GBP5, PLSCR1, LILRB4, NIBAN1,
NFKB1, MCL1, IFI35, FCER1G, HERC5, KDM7A, IFI44, NFKBIZ, EBI3, MTF1, NLRP3, PTPRE, SLC31A2, CASP4, LILRB2, RESF1, PLA2G7, IRF2, OAS1, IRF5, PIK3CG, RNF149, HCAR2, TYROBP, LAP3,
NPL, RILPL2, SLC12A6, USP15, FLVCR2, SLC7A7, TATDN2P1, ATP13A3, SMCHD1, IRF1, PTAFR, LILRA3, CREM, RNF13, SAMD9L, INSIG1, TLR6, IKZF1, TANK, PPTC7, HLA-E, ZC3H12C, ADGRE1, DAB2IP, RIPK2,
PCNPP3, IER5, AOAH, FYB1, APOBEC3A, PTPRJ, NR4A3, NCKAP1L, LITAF, GBP4, LY96, GPR65, RIT1, HIVEP1, ARL8B, OR11H3P, SSH2, OGFRL1, NUMB, PTPN6, GCH1, CSGALNACT2, MTND5P16, LYST, CD28,
MXD1, STK10, ARPC5, RTL8C, MFSD2A, FAS, ARID5A, ITGAX, EMP3, AKAP13, PFKFB3, CCL4, M6PR, PTPRF, DMXL2, HLA-DQB1, TAGAP, CMPK2, BAZ1A, EVI2B, RELT, NLGN2, GPR183, TREML4, SLC7A11
